Organism: Homo sapiens
Source: Harmonizome dataset DisGeNET Gene-Phenotype Associations
Set type: phenotype
Association: gene-phenotype associations curated from genetic association studies
Measurement: genetic association by data aggregation from genome-wide association and other genetic association studies

Genes (217):
DDHD1 CLCN4 DARS2 FUS CAV1 ZFR AGTR2 GPT2 TAF2 ABCB7 LARGE1 REEP1 UCHL1 AFG3L2 MECP2 TYROBP PSEN1 XPA PRICKLE1 FA2H ATP13A2 CWF19L1 ERLIN2 SDHA HTRA1
ERLIN1 NUP62 PIGT USP27X MAG PYCR2 RUSC2 MID2 HCFC1 PARS2 RNF170 PSAP USP9X ABCD1 SLC39A14 ACSL4 GCH1 MAN2B1 FXN GDI1 AAAS EEF2 FTSJ1 RTN2 UPF3B
CHP1 SIGMAR1 SQSTM1 BSCL2 IRF2BPL NUBPL PLA2G6 CHCHD10 SLC2A1 DARS1 AP4M1 CHMP2B CAPN1 B4GALNT1 NDUFS1 SLC9A7 AP4E1 NDUFS4 SLC19A3 OPA1 CYP7B1 PDYN ZNF711 CPT1C ZNF41
UBAP1 GRIA3 KCNA1 MED12 HYCC1 KY SPART PIK3R5 AIFM1 COL4A1 C19orf12 LMNB1 REEP2 CTSF KIF5A C9orf72 CNTNAP1 ALDH18A1 COQ2 PGAP1 DDC FARS2 TSEN2 SYP IBA57
FBXO7 TGM6 BRAT1 ATXN7 DPM3 SACS TARDBP PRPS1 DKK1 NEFL NOP56 CCT5 GAD1 DDX3X TPP1 IQSEC2 CACNA1G SNCA DDHD2 PRNP IL1RAPL1 DLG3 HSPD1 TH GLRX5
POLR3A SPG11 SLC33A1 EIF2S3 VPS13D MCOLN1 PNPLA6 ARX TBK1 SDHB RPS6KA3 DEGS1 TANGO2 RFC1 TIMM8A ARHGEF6 SNX14 MTRFR ZFYVE26 AP4S1 ACOX1 IREB2 SPG7 HADHA FTL
ALS2 ALG13 SDHD SLC16A2 DMD NEFH SAMD9L DNAJC3 TSPAN7 ADPRS ATP6AP2 ABHD12 ATXN1 FRMPD4 ARSA ATXN3 MTPAP SLC1A4 PLP1 VCP GBA2 SDHAF1 KIF1C HGSNAT ADAR
CTDP1 ATXN10 GJC2 NT5C2 AP4B1 RAB39B SETX ZNF81 SPG21 TFG GJB1 CACNA1A SELENOI DSTYK CNKSR2 KDM5C GAN PTCHD1 KMT2B CYP2U1 STEEP1 PLAA PAK3 DNMT1 WASHC5
NFASC POLR3B VAMP1 KIF1A PRSS12 ATL1 KCNA4 SCN8A NIPA1 TRMT5 SPAST MFN2 OPA3 ZFYVE27 MT-ATP6 HADHB ADGRG1

Gene list: Babinski Reflex
Link: https://www.disgenet.org/browser/0/1/0/C0034935
